# protein-disulfide reductase activity

Organism: Mus musculus
Source: Gene Ontology annotations
Aspect: molecular function
Evidence codes: IBA biological aspect of ancestor; IDA direct assay; IEA electronic annotation; IMP mutant phenotype; ISO sequence orthology; ISS sequence or structural similarity

Catalysis of the reaction: a protein with reduced sulfide groups = a protein with oxidized disulfide bonds.

Genes annotated directly (20):
- Gfer (growth factor, augmenter of liver regeneration): enables, ISS; IEA; ISO
- P4hb (prolyl 4-hydroxylase, beta polypeptide): enables, IMP (part of insulin processing; occurs in endoplasmic reticulum lumen) PMID:31184304; IEA; ISO
- AU015836 (expressed sequence AU015836): enables, IEA
- Txn1 (thioredoxin 1): enables, IDA (has input Dnajb5) PMID:18555775; IEA; IBA; ISO
- Glrx2 (glutaredoxin 2): enables, IDA PMID:23872354; IBA
- Dnajc10 (DnaJ heat shock protein family (Hsp40) member C10): enables, IDA PMID:21329881; IBA; IEA; ISO
- Coa6 (cytochrome c oxidase assembly factor 6): enables, IBA; ISO
- Txndc12 (thioredoxin domain containing 12 (endoplasmic reticulum)): enables, IEA; ISO PMID:18628206
- Coa7 (cytochrome c oxidase assembly factor 7): enables, IBA; IEA; ISO
- Txndc2 (thioredoxin domain containing 2 (spermatozoa)): enables, IBA
- Pdia4 (protein disulfide isomerase associated 4): enables, ISO
- Sco2 (SCO2 cytochrome c oxidase assembly protein): enables, ISS; IEA; ISO
- Txn2 (thioredoxin 2): contributes to, ISO | enables, IEA
- Txnl1 (thioredoxin-like 1): enables, IBA
- Tmx1 (thioredoxin-related transmembrane protein 1): enables, ISS; IEA; ISO
- Txndc5 (thioredoxin domain containing 5): enables, IDA PMID:14971039
- Ero1a (endoplasmic reticulum oxidoreductase 1 alpha): enables, IDA PMID:20308425; IEA; IBA
- Ero1b (endoplasmic reticulum oxidoreductase 1 beta): enables, IDA PMID:20308425; IEA; IBA; ISO
- Chchd4 (coiled-coil-helix-coiled-coil-helix domain containing 4): enables, IEA; ISS; IBA; ISO
- Pdia6 (protein disulfide isomerase associated 6): enables, IMP (part of negative regulation of IRE1-mediated unfolded protein response; directly negatively regulates RNA endonuclease activity) PMID:24508390; IBA; ISO

Genes annotated directly: enables, IEA; ISO (5):
- Ccs (copper chaperone for superoxide dismutase)
- Pdia2 (protein disulfide isomerase associated 2)
- Pdia3 (protein disulfide isomerase associated 3)
- Pdia5 (protein disulfide isomerase associated 5)
- Tmx3 (thioredoxin-related transmembrane protein 3)

Further genes annotated to more specific terms (11):
- Txnrd1 (thioredoxin reductase 1)
- Nxn (nucleoredoxin)
- Txnrd3 (thioredoxin reductase 3)
- Txnrd2 (thioredoxin reductase 2)
- Txndc17 (thioredoxin domain containing 17)
- Qsox2 (quiescin Q6 sulfhydryl oxidase 2)
- Qsox1 (quiescin Q6 sulfhydryl oxidase 1)
- Selenot (selenoprotein T)
- Glrx (glutaredoxin)
- Clic3 (chloride intracellular channel 3)
- Pgk1 (phosphoglycerate kinase 1)

Identifier: GO:0015035
Synonyms: peptide disulfide oxidoreductase activity; peptide disulphide oxidoreductase activity; protein disulfide oxidoreductase activity; protein disulfide-oxidoreductase activity; protein disulphide oxidoreductase activity
Parent terms: is a disulfide oxidoreductase activity; is a catalytic activity, acting on a protein
Child terms with annotated genes: flavin-dependent sulfhydryl oxidase activity (5); protein-disulfide reductase (glutathione) activity (5); protein-disulfide reductase [NAD(P)H] activity (9)
